Gene class: Elevated expression in gallbladder (tissue)
Species: Homo sapiens
Database: Human Protein Atlas

Genes (82):
- ACE2 (angiotensin converting enzyme 2): (tissue enhanced, 62.3 nTPM)
- ADAMTS14 (ADAM metallopeptidase with thrombospondin type 1 motif 14): (tissue enhanced, 6.3 nTPM)
- ALKAL1 (ALK and LTK ligand 1): (tissue enhanced, 2.2 nTPM)
- ANXA13 (annexin A13): (tissue enhanced, 135.6 nTPM)
- ANXA4 (annexin A4): (tissue enhanced, 535.2 nTPM)
- ARL14 (ARF like GTPase 14): (tissue enhanced, 120.8 nTPM)
- ATP10B (ATPase phospholipid transporting 10B (putative)): (tissue enhanced, 15.6 nTPM)
- B3GALT2 (beta-1,3-galactosyltransferase 2): (tissue enhanced, 14.1 nTPM)
- C11orf91 (chromosome 11 open reading frame 91): (tissue enhanced, 4.3 nTPM)
- CAPN12 (calpain 12): (group enriched, 21.3 nTPM)
- CCKAR (cholecystokinin A receptor): (group enriched, 27.3 nTPM)
- CCL20 (C-C motif chemokine ligand 20): (group enriched, 153.1 nTPM)
- CFTR (CF transmembrane conductance regulator): (tissue enhanced, 47.0 nTPM)
- CHRDL2 (chordin like 2): (tissue enhanced, 99.4 nTPM)
- CHST4 (carbohydrate sulfotransferase 4): (tissue enriched, 65.2 nTPM)
- CLDN2 (claudin 2): (tissue enhanced, 95.3 nTPM)
- COL10A1 (collagen type X alpha 1 chain): (tissue enhanced, 8.3 nTPM)
- COL1A1 (collagen type I alpha 1 chain): (tissue enhanced, 1134.3 nTPM)
- COL3A1 (collagen type III alpha 1 chain): (tissue enhanced, 1957.3 nTPM)
- COLEC11 (collectin subfamily member 11): (tissue enhanced, 50.7 nTPM)
- CPA3 (carboxypeptidase A3): (tissue enhanced, 104.9 nTPM)
- CRLF2 (cytokine receptor like factor 2): (tissue enhanced, 1.2 nTPM)
- CTHRC1 (collagen triple helix repeat containing 1): (tissue enhanced, 82.1 nTPM)
- CXCL6 (C-X-C motif chemokine ligand 6): (group enriched, 33.9 nTPM)
- DEPDC1B (DEP domain containing 1B): (tissue enhanced, 19.7 nTPM)
- DUOX2 (dual oxidase 2): (tissue enhanced, 273.1 nTPM)
- DUOXA2 (dual oxidase maturation factor 2): (tissue enhanced, 60.1 nTPM)
- EFNA2 (ephrin A2): (group enriched, 3.3 nTPM)
- ENSG00000284956: (tissue enhanced, 1.4 nTPM)
- ENSG00000285837: (tissue enhanced, 1.3 nTPM)
- EPS8L3 (EPS8 signaling adaptor L3): (group enriched, 33.5 nTPM)
- ERN2 (endoplasmic reticulum to nucleus signaling 2): (group enriched, 15.9 nTPM)
- F2RL2 (coagulation factor II thrombin receptor like 2): (tissue enhanced, 6.4 nTPM)
- FAM180A (family with sequence similarity 180 member A): (tissue enhanced, 15.0 nTPM)
- FGF19 (fibroblast growth factor 19): (tissue enriched, 222.8 nTPM)
- FGF5 (fibroblast growth factor 5): (tissue enhanced, 2.6 nTPM)
- FNDC1 (fibronectin type III domain containing 1): (tissue enhanced, 13.3 nTPM)
- GCNT3 (glucosaminyl (N-acetyl) transferase 3, mucin type): (tissue enhanced, 71.0 nTPM)
- GEM (GTP binding protein overexpressed in skeletal muscle): (tissue enhanced, 214.9 nTPM)
- GLP2R (glucagon like peptide 2 receptor): (tissue enhanced, 11.4 nTPM)
- GPBAR1 (G protein-coupled bile acid receptor 1): (tissue enhanced, 16.3 nTPM)
- GPX2 (glutathione peroxidase 2): (tissue enhanced, 463.7 nTPM)
- GREM1 (gremlin 1, DAN family BMP antagonist): (tissue enhanced, 105.6 nTPM)
- GREM2 (gremlin 2, DAN family BMP antagonist): (tissue enhanced, 29.4 nTPM)
- H2BC12L (H2B clustered histone 12 like): (tissue enhanced, 1.9 nTPM)
- IGHV2-26 (immunoglobulin heavy variable 2-26): (tissue enhanced, 120.9 nTPM)
- IGHV3-66 (immunoglobulin heavy variable 3-66): (tissue enhanced, 44.4 nTPM)
- IGKV1D-16 (immunoglobulin kappa variable 1D-16): (tissue enhanced, 74.3 nTPM)
- IGLV5-37 (immunoglobulin lambda variable 5-37): (group enriched, 23.2 nTPM)
- INHBA (inhibin subunit beta A): (tissue enhanced, 20.2 nTPM)
- LCN2 (lipocalin 2): (tissue enhanced, 2090.7 nTPM)
- LGALS2 (galectin 2): (tissue enhanced, 315.1 nTPM)
- LIF (LIF interleukin 6 family cytokine): (tissue enhanced, 44.7 nTPM)
- LUM (lumican): (tissue enhanced, 691.8 nTPM)
- LYPD6 (LY6/PLAUR domain containing 6): (tissue enhanced, 10.4 nTPM)
- MMP1 (matrix metallopeptidase 1): (tissue enhanced, 70.7 nTPM)
- MMP2 (matrix metallopeptidase 2): (tissue enhanced, 994.4 nTPM)
- MMP7 (matrix metallopeptidase 7): (tissue enhanced, 479.1 nTPM)
- MOGAT1 (monoacylglycerol O-acyltransferase 1): (tissue enriched, 15.8 nTPM)
- MUC3A (mucin 3A, cell surface associated): (tissue enhanced, 13.0 nTPM)
- NCMAP (non-compact myelin associated protein): (tissue enhanced, 6.9 nTPM)
- ONECUT1 (one cut homeobox 1): (group enriched, 5.4 nTPM)
- ONECUT2 (one cut homeobox 2): (tissue enhanced, 9.5 nTPM)
- PALS2 (protein associated with LIN7 2, MAGUK p55 family member): (tissue enhanced, 17.9 nTPM)
- PLD1 (phospholipase D1): (tissue enhanced, 81.4 nTPM)
- PTPRH (protein tyrosine phosphatase receptor type H): (tissue enhanced, 22.8 nTPM)
- SFRP2 (secreted frizzled related protein 2): (tissue enhanced, 298.7 nTPM)
- SLC17A4 (solute carrier family 17 member 4): (group enriched, 15.3 nTPM)
- SLC9A3 (solute carrier family 9 member A3): (tissue enhanced, 42.6 nTPM)
- SMIM31 (small integral membrane protein 31): (tissue enhanced, 7.4 nTPM)
- SPP1 (secreted phosphoprotein 1): (tissue enhanced, 2283.6 nTPM)
- SYT13 (synaptotagmin 13): (tissue enhanced, 19.5 nTPM)
- TM4SF4 (transmembrane 4 L six family member 4): (group enriched, 888.2 nTPM)
- TNFSF18 (TNF superfamily member 18): (tissue enhanced, 1.4 nTPM)
- TRAJ59 (T cell receptor alpha joining 59 (non-functional)): (tissue enhanced, 1.5 nTPM)
- UGT1A10 (UDP glucuronosyltransferase family 1 member A10): (tissue enhanced, 20.7 nTPM)
- UGT1A5 (UDP glucuronosyltransferase family 1 member A5): (tissue enhanced, 2.5 nTPM)
- UGT1A8 (UDP glucuronosyltransferase family 1 member A8): (tissue enhanced, 6.1 nTPM)
- UGT2B15 (UDP glucuronosyltransferase family 2 member B15): (group enriched, 73.0 nTPM)
- VNN1 (vanin 1): (group enriched, 83.9 nTPM)
- WNT7A (Wnt family member 7A): (tissue enhanced, 2.2 nTPM)
- ZPLD1 (zona pellucida like domain containing 1): (tissue enhanced, 2.1 nTPM)
